Organism: Homo sapiens
Source: miEAA, miRTarBase mature

microRNAs (42):
hsa-miR-106a-5p hsa-miR-373-3p hsa-miR-93-5p hsa-miR-4517 hsa-miR-130b-3p hsa-miR-205-3p hsa-miR-519b-3p hsa-miR-526b-3p hsa-miR-181d-5p hsa-miR-574-5p hsa-miR-30d-3p hsa-miR-21-5p hsa-miR-30a-3p hsa-miR-3609 hsa-miR-106b-5p hsa-miR-519d-3p hsa-miR-545-5p hsa-miR-138-2-3p hsa-miR-20a-5p hsa-miR-375-3p hsa-miR-30e-3p hsa-miR-181c-5p hsa-miR-519c-3p hsa-miR-3659 hsa-miR-548ah-5p
hsa-miR-148b-3p hsa-miR-4796-3p hsa-miR-18a-3p hsa-miR-519a-3p hsa-miR-4719 hsa-miR-192-5p hsa-miR-6790-5p hsa-miR-181a-5p hsa-miR-4658 hsa-miR-181b-5p hsa-miR-9-5p hsa-miR-103a-3p hsa-miR-17-5p hsa-miR-222-5p hsa-miR-16-5p hsa-miR-20b-5p hsa-miR-125a-5p

microRNA set: NIN
